ZNF770 (zinc finger protein 770)
Homo sapiens, ChEA3 tissue library, muscle

Content: genes co-expressed with the factor in samples of this tissue

Co-expressed genes (300):
UFL1, RBAK, RB1CC1, SPAST, GPBP1, KBTBD7, SMAD4, SOCS6, RSBN1, ZNF148, KLHL28, LTN1, RBM27, CLCN3, ZNF644, ZNF510, IPO7, LARP4, GPBP1L1, WAPL, ZNF84, SNX13, DCUN1D1, ATF2, LNPK,
CACUL1, ZFP62, ZNF33A, RHOT1, TRAPPC8, PEX13, TNKS, FASTKD2, FBXL4, MTREX, ARL5A, PTAR1, ARPP19, UBE3A, KRR1, KRIT1, TRAPPC11, SENP6, ATE1, SLC25A36, TOGARAM1, MRPS30, RBM41, SEPSECS, ZNF606,
THAP5, ZNF197, RLF, RDX, APPL1, ZBTB6, PIK3CA, LMBRD2, QKI, ZNF776, GTF2A1, OPA1, PGGT1B, IKZF2, IBTK, SP4, MORC3, PCMTD1, OXR1, ZNF24, PHF3, BRWD1, ICE1, PTPN4, ZBTB10,
MED13, MARCHF7, SENP7, PDIK1L, FBXO21, NADK2, FANCM, PYGO1, USP47, TOMM70, THAP9, MAP4K3, MRPL19, AP5M1, LCORL, ZNF639, FEM1C, CAPN7, CCNG1, ZFX, VPS54, TDRD3, AHCTF1, CUL5, TRIP11,
POLR2M, TNKS2, MAP3K2, VCPIP1, TTC21B, ZNF507, ZDHHC17, AGTPBP1, TRMT13, MIER3, ZNF614, RSBN1L, EPM2AIP1, DPP8, ZBTB44, MBNL2, YTHDC2, LRPPRC, PPM1A, NAA35, ZNF248, KIAA1143, SWT1, ZBTB11, ARMC8,
FOXJ3, DENND1B, KLHL24, ZNF17, ZDBF2, DCP2, ZNF615, PPP1CB, DYRK1A, LARP1B, CBR4, FNIP1, MTR, MARCHF6, RMND5A, CEP70, PIKFYVE, STYX, MSL2, HECTD1, CEP44, GNA13, NAA30, ELF2, NHLRC2,
FOXN2, PPP6R3, PPP4R2, RBM12B, HCFC2, ZNF12, TSNAX, ZNF227, ZNF658, NAA25, COPS2, INTS2, ZNF484, ITCH, ZBTB26, ANKRD26, CRNKL1, BRD10, ARHGAP5, XIAP, ZC3H12C, RMP64, LRP6, GCFC2, CEP57,
RICTOR, MYNN, DMXL1, CCNT1, ZNF189, RAP2A, MLH3, JMY, PWWP2A, USP9X, TMEM65, ZFP30, SMAD5, IDE, ZNF181, LNX2, CDKAL1, HIPK3, LIFR, ZZZ3, RNF180, BARD1, RFX7, EIF4B, CASD1,
DDX6, BNIP2, ELK4, SNAPC3, PPP2R5E, PRMT9, ZBTB41, ZNF569, CLDN12, KIAA0232, GOLGA4, CEP97, TPP2, PCM1, CEP85L, ARFGEF1, ZNF420, ZC3H11A, ESCO1, CNOT7, NAA16, ZNF680, DNAJA2, ZNF780B, HIPK1,
ROCK2, RANBP2, TRIM23, GIN1, NR1D2, RC3H1, UBR2, KBTBD6, TLK2, ZNF573, FSBP, CLPX, SBNO1, REV1, PIAS2, EXOC8, ZNF654, HECA, RAB33B, CHM, ANO6, TMEM170B, ABHD13, CEP350, RANBP6,
LIN7C, DENND4C, MBTD1, XRN1, USO1, DZIP3, KTN1, G3BP1, FAM135A, ZNF790, CRBN, ZFYVE16, PLEKHF2, RP11-213G2.3, ZNF292, UBR3, WASL, KLHDC10, TTBK2, MKLN1, NRIP1, AGGF1, STRN3, DOP1A, KLHL8,
PRKAA2, ERCC6L2, PHIP, PIK3R4, LATS1, FBXO38, ABCD3, SPG11, PURA, PEX1, MIGA1, ARMC1, COG5, VEZT, FCHO2, TUT4, FBXO11, SLC25A46, RPAP3, NEDD1, MAPK6, DBT, ARFGEF2, USP15, CCSER2
